MSI2 (Homo sapiens): relations recorded in MSigDB transcription factor motif sets

MSI2 has its expression controlled by CBFA2T2; CBFA2T3; CUX1; DBP; ESRRA; FOXA1; FOXI1; FOXJ1; FOXO4; FOXQ1; GATA1; LEF1; MAZ; MEIS1; POU2F1; POU3F2; RORA; RUNX1; RUNX2; SF1; SOX5; SP1; SREBF1; SRY.